# chemosensory behavior

Organism: Bos taurus
Source: Gene Ontology annotations
Aspect: biological process
Evidence codes: IBA biological aspect of ancestor; IEA electronic annotation

Behavior that is dependent upon the sensation of chemicals.

Genes annotated directly (2):
- F1MNY9: involved in, IBA; IEA
- SCN11A (sodium voltage-gated channel alpha subunit 11): involved in, IEA

Further genes annotated to more specific terms (2):
- CFAP69 (cilia and flagella associated protein 69)
- SHANK1 (SH3 and multiple ankyrin repeat domains 1)

Identifier: GO:0007635
Synonyms: behavioral response to chemical stimulus; behavioural response to chemical stimulus; chemosensory behaviour
Parent terms: is a behavior; part of response to chemical
Child terms with annotated genes: olfactory behavior (2); behavioral response to chemical pain (1)
